immunodeficiency 40
Xenopus tropicalis, Alliance of Genome Resources disease annotations

A combined T cell and B cell immunodeficiency characterized by reduced T-cell number and function, with variable defects in B-cell and NK-cell function resulting in onset in early childhood of invasive bacterial and viral infections that has material basis in homozygous or compound heterozygous mutation in the DOCK2 gene on chromosome 5q35.1.

Identifier: DOID:0111951
Synonyms: DOCK2 deficiency; IMD40
Parent terms: is a autosomal recessive disease; is a combined T cell and B cell immunodeficiency
Evidence codes: IEA electronic annotation

Associated genes (1):
- dock2 (dedicator of cytokinesis 2): implicated via orthology, IEA based on DOCK2 (Hsa)
